Transcription factor: NEUROG2 (neurogenin 2) (part 1 of 2)
Species: Homo sapiens
Database: TFLink, small- and large-scale evidence

Targets (6279):
A2M, AAAS, AADAT, AAGAB, AAK1, AAMP, AANAT, AAR2, AARS1, AARS2, AARSD1, AASDHPPT, ABCA13, ABCA3, ABCA4, ABCA5, ABCA7, ABCB10, ABCB4, ABCB6, ABCB8, ABCB9, ABCC1, ABCC10, ABCC11,
ABCC9, ABCD2, ABCD3, ABCD4, ABCE1, ABCF3, ABCG2, ABCG4, ABHD11, ABHD12, ABHD13, ABHD14A, ABHD14A-ACY1, ABHD14B, ABHD2, ABHD8, ABI3BP, ABL2, ABLIM2, ABTB1, ABTB2, ABTB3, ACAA1, ACAA2, ACACA,
ACACB, ACAD11, ACAD8, ACAD9, ACADL, ACAN, ACAP3, ACBD3, ACBD5, ACBD7, ACCS, ACE, ACER2, ACER3, ACHE, ACIN1, ACKR4, ACLY, ACO1, ACOT11, ACOT12, ACOT13, ACOT7, ACOT9, ACOX2,
ACOX3, ACP2, ACSF2, ACSF3, ACSL3, ACSM3, ACSS2, ACSS3, ACTA1, ACTA2, ACTB, ACTG1, ACTG2, ACTL6A, ACTN1, ACTN3, ACTR2, ACTR3, ACTR3B, ACTR3C, ACVR1, ACVR1C, ACVR2A, ACVRL1, ACY1,
ACYP2, ADA2, ADAM12, ADAM28, ADAM32, ADAM33, ADAMTS14, ADAMTS2, ADAMTS3, ADAMTS5, ADAMTS6, ADAMTS7, ADAMTS9, ADAMTSL1, ADAMTSL2, ADAMTSL4, ADAP2, ADARB1, ADAT2, ADCK2, ADCK5, ADCY1, ADCY3, ADCY5, ADCY7,
ADD3, ADGRA2, ADGRA3, ADGRB2, ADGRB3, ADGRD1, ADGRE1, ADGRE2, ADGRE3, ADGRE5, ADGRF3, ADGRG1, ADGRG6, ADGRL1, ADGRL3, ADHFE1, ADNP, ADO, ADORA2A, ADPGK, ADPRHL1, ADRB1, ADSS1, ADSS2, ADTRP,
AEBP2, AFAP1, AFDN, AFF1, AFF4, AFG2A, AFG3L2, AFP, AGAP3, AGBL2, AGBL5, AGK, AGL, AGPAT1, AGPAT2, AGPAT3, AGPAT5, AGPS, AGT, AGTPBP1, AGXT, AHCY, AHCYL1, AHNAK2, AHRR,
AICDA, AIFM2, AIRIM, AJUBA, AK1, AK5, AK7, AKAP1, AKAP10, AKAP12, AKAP13, AKAP17A, AKAP19, AKAP6, AKAP7, AKAP8L, AKAP9, AKIP1, AKNAD1, AKR1A1, AKR1B1, AKR1C3, AKR7A2, AKT1, AKT2,
AKTIP, ALAD, ALCAM, ALDH1A1, ALDH1A2, ALDH1L2, ALDH3A2, ALDH6A1, ALDH7A1, ALDH9A1, ALDOA, ALG10, ALG10B, ALG13, ALG3, ALG5, ALG8, ALG9, ALKBH3, ALLC, ALOX15, ALOXE3, ALPK1, ALPK3, ALPP,
AMD1, AMIGO2, AMIGO3, AMPD2, AMPD3, AMZ1, AMZ2, ANAPC10, ANAPC13, ANAPC16, ANAPC2, ANAPC5, ANG, ANGEL1, ANGEL2, ANGPTL1, ANGPTL2, ANGPTL6, ANK1, ANK2, ANK3, ANKDD1A, ANKDD1B, ANKEF1, ANKFN1,
ANKFY1, ANKH, ANKIB1, ANKLE1, ANKMY1, ANKRD10, ANKRD11, ANKRD13A, ANKRD13B, ANKRD17, ANKRD18B, ANKRD23, ANKRD26, ANKRD28, ANKRD33, ANKRD33B, ANKRD35, ANKRD36, ANKRD36B, ANKRD36C, ANKRD39, ANKRD40, ANKRD44, ANKRD46, ANKRD52,
ANKRD53, ANKRD65, ANKRD9, ANKS1A, ANKS1B, ANKS6, ANLN, ANO1, ANO10, ANO2, ANO7, ANP32A, ANP32B, ANP32E, ANPEP, ANTKMT, ANTXR2, ANXA11, ANXA2, ANXA3, ANXA9, AOAH, AOPEP, AP1B1, AP1G2,
AP1M1, AP2A2, AP2B1, AP2M1, AP3D1, AP3M1, AP3M2, AP3S1, AP3S2, AP4B1, AP4S1, AP5M1, AP5S1, APBA1, APBA3, APBB1, APBB3, APC, APC2, APCDD1, APEH, APEX2, APH1B, API5, APOBEC2,
APOBEC3H, APOBEC4, APOL2, APOOL, APPL1, APPL2, AQP1, AQP3, ARAP1, ARAP2, ARF6, ARFGEF2, ARFIP2, ARGLU1, ARHGAP15, ARHGAP20, ARHGAP21, ARHGAP22, ARHGAP24, ARHGAP26, ARHGAP28, ARHGAP29, ARHGAP32, ARHGAP4, ARHGAP42,
ARHGAP44, ARHGAP45, ARHGAP6, ARHGAP8, ARHGAP9, ARHGDIB, ARHGEF1, ARHGEF10, ARHGEF16, ARHGEF17, ARHGEF18, ARHGEF2, ARHGEF25, ARHGEF28, ARHGEF3, ARHGEF37, ARHGEF6, ARHGEF7, ARID1A, ARID1B, ARID2, ARID5A, ARID5B, ARIH2, ARK2C,
ARK2N, ARL10, ARL14EP, ARL14EPL, ARL15, ARL16, ARL4C, ARL5A, ARL5B, ARL5C, ARL6, ARMC5, ARMC7, ARMC8, ARMC9, ARMCX2, ARMCX4, ARMH1, ARNT, ARPP19, ARRB1, ARRB2, ARRDC3, ARSF, ARSG,
ARSI, ARSK, ARTN, ARV1, ASAH1, ASAH2B, ASAP2, ASB16, ASB2, ASB3, ASB5, ASB8, ASCC1, ASCC2, ASCC3, ASF1A, ASF1B, ASGR1, ASIC1, ASIC3, ASIC4, ASPH, ASPNAT, ASPSCR1, ASRGL1,
ASS1, ASTN2, ASXL1, ASXL2, ATAD2, ATAD2B, ATAD3A, ATE1, ATF3, ATF7, ATF7-NPFF, ATF7IP, ATG12, ATG13, ATG16L1, ATG16L2, ATG4A, ATG4B, ATG4C, ATG5, ATG9B, ATIC, ATL2, ATM, ATN1,
ATOH1, ATOH7, ATOH8, ATOSA, ATP10D, ATP11A, ATP13A1, ATP13A3, ATP1A1, ATP1A3, ATP1B2, ATP1B3, ATP2B1, ATP2B2, ATP2B3, ATP2B4, ATP5F1A, ATP5MC3, ATP5MJ, ATP5PF, ATP6AP1L, ATP6AP2, ATP6V0A1, ATP6V0B, ATP6V0D1,
ATP6V1B2, ATP6V1E2, ATP6V1F, ATP6V1G2, ATP6V1G2-DDX39B, ATP7B, ATP8A1, ATP9B, ATPAF2, ATR, ATXN10, ATXN2, ATXN2L, ATXN7, ATXN7L1, ATXN7L2, AUH, AURKAIP1, AUTS2, AVEN, AVIL, AVPI1, AXL, AZI2, AZIN1,
B3GALNT1, B3GALT2, B3GALT4, B3GAT3, B3GLCT, B3GNT2, B3GNT9, B4GALNT3, B4GALT1, B4GALT5, B4GALT6, B4GALT7, B9D1, BAALC, BACE1, BACE2, BACH1, BACH2, BAG3, BAG4, BAIAP2, BAIAP3, BAMBI, BANF1, BANK1,
BANP, BARHL1, BARX2, BASP1, BATF2, BAZ1A, BAZ1B, BAZ2A, BAZ2B, BBC3, BBLN, BBS1, BBS10, BBS12, BBS9, BBX, BCAP29, BCAR1, BCAR3, BCAS3, BCAS4, BCAT1, BCAT2, BCDIN3D, BCKDK,
BCL10, BCL2, BCL2L1, BCL2L10, BCL2L11, BCL2L13, BCL2L2, BCL3, BCL6, BCL6B, BCL7A, BCL7B, BCL9L, BCLAF1, BCOR, BCR, BDKRB1, BDKRB2, BEND3, BEND6, BEND7, BEST1, BEST3, BEX3, BFSP1,
BGLAP, BHLHE22, BHLHE41, BHMT2, BICD1, BICDL1, BICRA, BICRAL, BIN1, BIRC2, BIRC3, BIRC6, BLACE, BLCAP, BLMH, BLOC1S2, BLOC1S3, BLOC1S5, BLOC1S5-TXNDC5, BLOC1S6, BLTP1, BLTP2, BLTP3A, BMF, BMI1,
BMP2, BMP2K, BMP3, BMPER, BMPR1A, BMPR1B, BMPR2, BMS1, BNC2, BNIP2, BNIP3, BNIP3L, BOC, BOD1, BOD1L1, BOK, BOLL, BOP1, BORCS5, BORCS8, BPHL, BPIFB3, BRAT1, BRCC3, BRD1,
BRD10, BRD2, BRD3, BRD3OS, BRD4, BRD8, BRF1, BRF2, BRI3, BRINP2, BRINP3, BRMS1, BRPF1, BRSK2, BSCL2, BSDC1, BSG, BSN, BTBD10, BTBD19, BTBD3, BTBD6, BTD, BTG1, BTRC,
BZW1, BZW2, C10orf143, C10orf62, C10orf90, C11orf24, C11orf86, C11orf96, C11orf98, C12orf56, C12orf60, C12orf76, C14orf132, C14orf180, C14orf93, C15orf61, C16orf86, C16orf89, C17orf75, C18orf21, C18orf32, C19orf44, C19orf47, C19orf73, C19orf81,
C1orf105, C1orf198, C1orf53, C1orf74, C1QA, C1QBP, C1QL1, C1QTNF1, C1QTNF2, C1QTNF3, C1RL, C20orf141, C20orf204, C21orf58, C22orf39, C22orf46P, C2CD2, C2CD2L, C2CD5, C2orf15, C2orf42, C2orf92, C3orf22, C3orf62, C3orf80,
C4orf36, C4orf51, C5AR1, C5orf22, C5orf47, C6orf47, C6orf62, C7orf25, C8orf44, C8orf76, C9, C9orf72, CA12, CA13, CA14, CA9, CAAP1, CAB39, CAB39L, CABCOCO1, CABIN1, CABP7, CACFD1, CACHD1, CACNA1A,
CACNA1C, CACNA1D, CACNA1F, CACNA2D4, CACNB1, CACNB2, CACNB3, CACUL1, CACYBP, CAD, CADM1, CADPS, CALCRL, CALD1, CALHM2, CALHM5, CALM1, CALM2, CALM3, CALR, CALR3, CAMK2A, CAMK2B, CAMK2G, CAMK2N1,
CAMKK1, CAMSAP1, CAMTA1, CAND1, CAND2, CANX, CAPG, CAPN1, CAPN10, CAPN14, CAPN2, CAPN5, CAPN7, CAPRIN1, CAPRIN2, CAPS2, CAPZA1, CAPZA2, CARD10, CARD19, CARHSP1, CARINH, CARMIL2, CARS2, CASK,
CASP8, CASQ1, CAST, CASTOR1, CASTOR3P, CAT, CATSPER1, CATSPERD, CAV3, CAVIN2, CAVIN3, CAVIN4, CBFA2T2, CBFA2T3, CBFB, CBLL1, CBLN2, CBX5, CC2D1B, CC2D2A, CCAR1, CCAR2, CCBE1, CCDC102B, CCDC106,
CCDC107, CCDC112, CCDC117, CCDC12, CCDC121, CCDC13, CCDC136, CCDC142, CCDC146, CCDC149, CCDC15, CCDC150, CCDC159, CCDC160, CCDC163, CCDC171, CCDC175, CCDC196, CCDC28B, CCDC32, CCDC34, CCDC47, CCDC57, CCDC6, CCDC7,
CCDC77, CCDC83, CCDC85A, CCDC85C, CCDC88A, CCDC88B, CCDC89, CCDC90B, CCDC9B, CCK, CCL11, CCL19, CCM2, CCM2L, CCN3, CCNB1IP1, CCND1, CCND3, CCNF, CCNG2, CCNI, CCNJ, CCNJL, CCNL1, CCNP,
CCNY, CCPG1, CCS, CCSER2, CCT2, CCT7, CD109, CD163L1, CD164L2, CD248, CD274, CD276, CD34, CD36, CD37, CD4, CD44, CD55, CD58, CD59, CD63, CD72, CD81, CD82, CD9,
CD99, CDC123, CDC14A, CDC14B, CDC16, CDC20, CDC20B, CDC25B, CDC25C, CDC34, CDC37L1, CDC42BPA, CDC42BPB, CDC42BPG, CDC42EP2, CDC42EP3, CDC42EP5, CDC42SE1, CDC42SE2, CDC6, CDC73, CDCA3, CDCA7, CDCA7L, CDCP1,
CDH11, CDH18, CDH2, CDIP1, CDIPT, CDK11B, CDK12, CDK13, CDK14, CDK15, CDK19, CDK20, CDK2AP1, CDK4, CDK5, CDK5R1, CDK5RAP1, CDK5RAP2, CDK5RAP3, CDK6, CDK8, CDKL1, CDKL5, CDKN1A, CDKN1B,
CDKN1C, CDKN2A, CDKN2B, CDKN2C, CDNF, CDR2L, CDYL, CDYL2, CEACAM18, CEACAM19, CECR2, CELF1, CELF2, CELF3, CELF5, CEMIP, CEMIP2, CENPC, CENPH, CENPM, CENPP, CENPT, CENPU, CENPV, CEP104,
CEP112, CEP126, CEP128, CEP135, CEP164, CEP19, CEP192, CEP250, CEP295NL, CEP44, CEP57L1, CEP63, CEP68, CEP76, CERCAM, CERKL, CERS2, CERS5, CERT1, CES2, CES4A, CETP, CFAP119, CFAP157, CFAP184,
CFAP20, CFAP206, CFAP221, CFAP298, CFAP410, CFAP418, CFAP52, CFAP61, CFAP73, CFAP91, CFAP96, CFAP99, CFDP1, CFH, CFL1, CFL2, CFLAR, CHAD, CHAF1A, CHCHD1, CHCHD10, CHCHD2, CHCHD7, CHCT1, CHD1,
CHD2, CHD3, CHD4, CHD7, CHD8, CHD9, CHEK1, CHGB, CHIA, CHIC2, CHID1, CHIT1, CHKA, CHKB, CHL1, CHMP2B, CHMP4B, CHMP7, CHN1, CHN2, CHORDC1, CHP1, CHPF, CHPT1, CHRAC1,
CHRD, CHRNA1, CHRNA4, CHRNB2, CHRNB4, CHRND, CHRNG, CHST11, CHST12, CHSY1, CHTF8, CHTOP, CHURC1, CHURC1-FNTB, CIAO1, CIB2, CIB4, CIBAR1, CIDEB, CIITA, CILP, CIMIP6, CINP, CIPC, CIRBP,
CIRSR, CISD2, CISH, CIT, CITED2, CIZ1, CKLF-CMTM1, CLASP1, CLASP2, CLBA1, CLCC1, CLCN3, CLCN4, CLCN7, CLDN11, CLDN25, CLDN5, CLDND1, CLDND2, CLEC11A, CLEC14A, CLEC16A, CLEC2D, CLEC3B, CLHC1,
CLIC2, CLIC4, CLINT1, CLIP1, CLK1, CLMN, CLMP, CLN5, CLN6, CLP1, CLPB, CLPS, CLPTM1, CLPX, CLSPN, CLSTN3, CLTB, CLTC, CLU, CLXN, CLYBL, CMAS, CMC1, CMC4, CMIP,
CMSS1, CMTM2, CMTM5, CMTM7, CMTR1, CNBD2, CNGA1, CNGA4, CNIH1, CNIH2, CNIH3, CNKSR2, CNN3, CNNM2, CNOT10, CNOT11, CNOT12, CNOT6, CNOT6L, CNOT7, CNOT8, CNPPD1, CNPY3, CNRIP1, CNTLN,
CNTN2, CNTNAP4, CNTRL, CNTROB, COA1, COA5, COCH, COG2, COG5, COG8, COL12A1, COL13A1, COL14A1, COL16A1, COL18A1, COL1A1, COL1A2, COL20A1, COL24A1, COL27A1, COL4A1, COL4A2, COL5A1, COL6A1, COL6A5,
COL7A1, COL8A1, COLEC10, COLGALT1, COLQ, COMMD1, COMMD10, COMMD2, COMMD6, COMMD9, COMT, COP1, COPA, COPS2, COPS5, COPS7A, COPS7B, COPS8, COPZ1, COPZ2, COQ10A, COQ5, COQ8A, COQ8B, CORO1C,
CORO2A, CORO2B, CORO7, CORO7-PAM16, COX15, COX16, COX5A, COX6A2, COX7A1, COXFA4, CP, CPA1, CPB1, CPD, CPE, CPEB1, CPEB3, CPEB4, CPED1, CPLANE1, CPLANE2, CPM, CPNE4, CPNE8, CPNE9,
CPS1, CPSF1, CPSF3, CPT1A, CPT1C, CR2, CRACD, CRACDL, CRACR2B, CRADD, CRAT, CRB1, CRBN, CRCP, CREB3L1, CREB3L2, CREB3L4, CREB5, CREBBP, CREBL2, CREG2, CRELD1, CRIP2, CRIPT, CRISPLD2,
CRKL, CRLS1, CRNKL1, CRPPA, CRTAP, CRTC1, CRTC3, CRY2, CRYBA2, CRYBG1, CRYGN, CRYM, CRYZL1, CS, CSF1, CSF3R, CSGALNACT1, CSGALNACT2, CSMD2, CSNK1A1, CSNK1E, CSNK1G2, CSNK2A2, CSPG4, CSPP1,
CSRNP2, CTBP1, CTBP2, CTBS, CTC1, CTDNEP1, CTDSP1, CTDSP2, CTDSPL, CTHRC1, CTIF, CTNNA1, CTNNA2, CTNNB1, CTNNBIP1, CTNNBL1, CTNS, CTRB1, CTSA, CTSC, CTSL, CTSS, CTTN, CTTNBP2, CTU2,
CTXND1, CUBN, CUEDC1, CUL3, CUL4A, CUL5, CUTC, CUX1, CUZD1, CWC27, CXCL11, CXCL8, CXorf38, CXorf58, CXXC1, CXXC5, CYB561A3, CYB561D1, CYB5D1, CYB5R2, CYB5R3, CYFIP1, CYGB, CYP1B1, CYP20A1,
CYP24A1, CYP2J2, CYP2R1, CYP2U1, CYP2W1, CYP39A1, CYP46A1, CYP4X1, CYP51A1, CYREN, CYRIB, CYTH1, CYTH4, CZIB, DAB2, DAB2IP, DACT1, DACT3, DAD1, DAGLA, DALRD3, DAND5, DAP, DAPK2, DAPP1,
DAXX, DBF4, DBH, DBN1, DBNDD1, DBNL, DBR1, DCAF10, DCAF11, DCAF17, DCAF4, DCAF5, DCAF6, DCAF7, DCBLD1, DCHS2, DCLRE1B, DCP1A, DCP1B, DCSTAMP, DCTN2, DCTN5, DCUN1D3, DDAH2, DDB1,
DDB2, DDHD2, DDIT4, DDIT4L, DDR1, DDR2, DDX1, DDX11, DDX18, DDX19B, DDX20, DDX31, DDX39A, DDX39B, DDX50, DDX54, DDX59, DDX6, DDX60L, DECR1, DECR2, DEF6, DEF8, DEFB124, DEGS1,
DEK, DENND1B, DENND2A, DENND2B, DENND2D, DENND3, DENND4A, DENND4B, DENND4C, DENND5A, DENND5B, DENND6B, DEPDC1B, DEPDC7, DEPP1, DERA, DERL1, DERPC, DEXI, DFFB, DGAT1, DGCR2, DGCR8, DGKA, DGKD,
DGKG, DGKI, DGKZ, DGLUCY, DHCR24, DHDDS, DHFR, DHFR2, DHODH, DHRS11, DHRS3, DHRS4L2, DHRS7, DHTKD1, DHX29, DHX30, DHX57, DHX58, DIABLO, DIAPH1, DICER1, DIDO1, DIO2, DIP2C, DIPK1A,
DIPK1B, DIPK2A, DIRAS2, DIRAS3, DIS3, DIS3L2, DISC1, DISP1, DISP2, DIXDC1, DKK3, DLC1, DLEU1, DLG2, DLG3, DLG4, DLL3, DLL4, DLX1, DLX2, DMAC2, DMAP1, DMD, DMGDH, DMPK,
DMTF1, DMTN, DMXL1, DNAAF10, DNAAF4, DNAAF5, DNAH1, DNAH12, DNAH17, DNAH2, DNAH5, DNAH7, DNAI1, DNAI3, DNAJA2, DNAJB11, DNAJB12, DNAJB2, DNAJB4, DNAJB5, DNAJB6, DNAJC1, DNAJC11, DNAJC12, DNAJC17,
DNAJC18, DNAJC21, DNAJC24, DNAJC25, DNAJC25-GNG10, DNAJC27, DNAJC28, DNAJC3, DNAL1, DNALI1, DNASE2, DNER, DNM1, DNM1L, DNM2, DNM3, DNMBP, DNMT1, DNMT3A, DNMT3B, DNPEP, DNTTIP2, DOCK10, DOCK11, DOCK2,
DOCK3, DOCK5, DOCK8, DOCK9, DOK1, DOK6, DOK7, DONSON, DOP1B, DOT1L, DPAGT1, DPEP1, DPF3, DPH5, DPH7, DPP3, DPP9, DPY19L4, DPY30, DPYS, DRC10, DRC3, DRC4, DRC8, DRG1,
DRG2, DROSHA, DRP2, DSE, DSEL, DST, DSTYK, DTD2, DTHD1, DTL, DTNA, DTNBP1, DTWD1, DTWD2, DTX4, DUS1L, DUS2, DUS4L, DUSP10, DUSP14, DUSP16, DUSP2, DUSP26, DUSP28, DUSP3,
DUSP6, DVL3, DXO, DYDC2, DYM, DYNC1I2, DYNC2H1, DYNC2I1, DYNC2I2, DYNC2LI1, DYNLT2, DYNLT3, DYNLT4, DYRK1A, DYRK2, DYRK4, DYSF, DZIP1L, E2F2, E2F4, E2F6, E2F7, EBAG9, EBF1, EBF4,
ECE1, ECE2, ECHS1, ECI2, ECM1, ECPAS, ECSIT, ECT2, EDC4, EDF1, EDIL3, EDN1, EEA1, EEF1A1, EEF1AKMT1, EEF1AKMT4, EEF1AKMT4-ECE2, EEF1D, EEF1E1, EEF1G, EEIG2, EEPD1, EFCAB13, EFCAB7, EFEMP2,
EFHC1, EFNA1, EFNA3, EFNA4, EFNA5, EFNB2, EFR3B, EFS, EGF, EGFL6, EGFLAM, EGFR, EGLN3, EGR2, EGR3, EHBP1, EHBP1L1, EHD1, EHD3, EHMT1, EID1, EIF1AD, EIF2AK4, EIF2B3, EIF2B4,
EIF2B5, EIF2D, EIF3A, EIF3D, EIF3E, EIF3F, EIF3G, EIF3H, EIF4E, EIF4E3, EIF4EBP3, EIF4ENIF1, EIF4G1, EIF4H, EIF5, EIF5A, EIF5B, EIPR1, ELAC1, ELANE, ELAPOR1, ELAPOR2, ELAVL2, ELF1, ELF2,
ELFN2, ELK3, ELK4, ELMO2, ELMOD2, ELN, ELOA, ELOVL1, ELOVL4, ELP2, ELP4, EMC1, EMC3, EMC8, EMD, EMILIN1, EML1, EML2, EMP2, ENAH, ENAM, ENC1, ENDOG, ENG, ENKD1,
ENKUR, ENO2, ENOPH1, ENOX1, ENOX2, ENPP2, ENPP3, ENTPD4, ENTPD8, EOGT, EOLA1, EOLA2, EP400, EP400P1, EPAS1, EPB41L1, EPB41L2, EPB41L3, EPB41L4A, EPC1, EPG5, EPHA2, EPHA3, EPM2A, EPN1,
EPN2, EPOR, EPRS1, EPS15L1, EPS8, EPS8L2, ERBB2, ERBB3, ERBB4, ERBIN, ERC1, ERC2, ERCC1, ERCC4, ERCC5, ERCC6L, ERCC6L2, EREG, ERGIC1, ERH, ERI2, ERICH6, ERLEC1, ERMAP, ERMARD,
ERMN, ERN1, ERP29, ESF1, ESM1, ESPN, ESR2, ESRRG, ESYT3, ETF1, ETFA, ETFDH, ETS2, ETV2, ETV4, ETV5, ETV6, EVA1B, EVA1C, EVC, EVC2, EVI2A, EVI5, EVI5L, EVL,
EVPLL, EWSR1, EXD1, EXD2, EXD3, EXOC3L1, EXOC3L4, EXOC4, EXOC5, EXOC6, EXOSC3, EXOSC7, EXT1, EXTL2, EXTL3, EYA1, EYA2, EYA3, EZH1, EZR, F12, F2RL2, F3, F8, FA2H,
FAABTP, FAAP20, FAAP24, FABP12, FABP3, FADS1, FADS2, FAF2, FAHD2A, FAIM2, FAM107A, FAM107B, FAM110A, FAM110B, FAM111A, FAM120A, FAM120AOS, FAM120B, FAM131A, FAM133B, FAM135A, FAM135B, FAM13A, FAM13C, FAM149B1,
FAM153A, FAM161A, FAM162A, FAM167A, FAM169A, FAM171A2, FAM171B, FAM174A, FAM174B, FAM178B, FAM182B, FAM186B, FAM193A, FAM20C, FAM216A, FAM220A, FAM222A, FAM222B, FAM227B, FAM228B, FAM229A, FAM234A, FAM240A, FAM240C, FAM241A,
FAM3A, FAM43A, FAM47E, FAM50A, FAM50B, FAM53B, FAM53C, FAM81A, FAM8A1, FAN1, FANCA, FANCC, FANCG, FANCI, FAP, FARP2, FAS, FASN, FASTKD2, FASTKD4, FAT1, FAT4, FBF1, FBH1, FBLIM1,
FBLN1, FBLN2, FBLN5, FBLN7, FBN1, FBRSL1, FBXL14, FBXL17, FBXL18, FBXL19, FBXL22, FBXL6, FBXL7, FBXL8, FBXO10, FBXO11, FBXO15, FBXO24, FBXO27, FBXO28, FBXO30, FBXO31, FBXO33, FBXO41, FBXO42,
FBXO7, FBXO8, FBXW7, FCHSD2, FCRLA, FCSK, FERMT1, FERMT2, FERMT3, FERRY3, FEZ1, FFAR2, FGD2, FGD4, FGD6, FGF1, FGF13, FGF7, FGF8, FGF9, FGFR1, FGFR1OP2, FGFR4, FGL2, FHAD1,
FHDC1, FHIP1B, FHL1, FHL2, FHL3, FHOD3, FIBCD1, FIGLA, FIGN, FILIP1, FILIP1L, FITM1, FITM2, FJX1, FKBP10, FKBP14, FKBP1A, FKBP1C, FKTN, FLAD1, FLCN, FLII, FLNA, FLRT2, FLRT3,
FLT3LG, FMC1, FMN1, FMN2, FMNL1, FMNL2, FN1, FNDC3B, FNIP2, FNTA, FNTB, FOCAD, FOXA1, FOXA3, FOXD1, FOXF1, FOXF2, FOXJ3, FOXK2, FOXL1, FOXL2, FOXL2NB, FOXM1, FOXN1, FOXN2,
FOXN3, FOXO1, FOXO3, FOXP1, FOXP2, FOXP4, FOXRED2, FPGS, FPGT, FRA10AC1, FRAS1, FREM1, FRG1, FRK, FRMD4A, FRMD4B, FRMD6, FRMD8, FRMPD1, FRMPD2, FRY, FRYL, FRZB, FSCN1, FSD2,
FSIP1, FSTL3, FTO, FUBP3, FUCA2, FUNDC2, FUOM, FUT4, FUT8, FUZ, FXN, FXR1, FXYD1, FXYD3, FYN, FYRD1, FYTTD1, FZD1, FZD4, G2E3, G3BP2, G6PC2, G6PC3, GAB1, GAB2,
GABARAP, GABARAPL1, GABBR2, GABPB2, GABRA2, GABRR1, GADD45A, GADD45G, GAK, GAL3ST1, GAL3ST4, GALE, GALK1, GALK2, GALNS, GALNT11, GALNT12, GALNT13, GALNT15, GALNT16, GALNT2, GALT, GANC, GAP43, GAPDH,
GAPVD1, GAS1, GAS2, GAS2L1, GAS2L2, GAS6, GAS7, GASK1B, GATA2, GATA3, GATA4, GATA6, GATAD2A, GATB, GATM, GBA1, GBE1, GBP2, GBP3, GBP5, GCAT, GCC2, GCFC2, GCGR, GCK,
GCLC, GCNT2, GCNT4, GCSH, GDAP1, GDE1, GDF15, GDF5, GDI1, GDNF, GDPD4, GEM, GEMIN6, GEMIN7, GET4, GFM1, GFOD1, GFPT2, GFRA1, GGA1, GGCX, GGH, GGNBP2, GGT5, GGT7,
GHR, GHRHR, GIMD1, GIN1, GINS2, GINS4, GJA5, GJC1, GJC2, GJD4, GLB1L, GLE1, GLG1, GLI1, GLI3, GLI4, GLIPR1, GLIS1, GLIS3, GLRB, GLRX, GLRX2, GLRX5, GLS, GLT8D1,
GLT8D2, GLUD1, GLYAT, GLYCTK, GMDS, GMFB, GMFG, GMNC, GMPPA, GMPS, GNA12, GNAI1, GNAI2, GNAL, GNAS, GNAZ, GNB2, GNB4, GNB5, GNE, GNG11, GNG2, GNL1, GNL3, GNPDA1,
GNPNAT1, GNRHR, GNS, GOLGA3, GOLGA4, GOLGA7, GOLGA8B, GOLIM4, GOLPH3L, GOLT1A, GON7, GOPC, GORAB, GORASP1, GOSR2, GOT1, GPA33, GPAM, GPAT4, GPBAR1, GPBP1, GPC1, GPC2, GPD1L, GPD2,
GPER1, GPHA2, GPKOW, GPLD1, GPN1, GPN3, GPR107, GPR108, GPR137, GPR157, GPR160, GPR162, GPR173, GPR176, GPR180, GPR21, GPR37L1, GPR39, GPR68, GPRC5B, GPRIN3, GPSM1, GPSM2, GPT2, GPX1,
GPX4, GRAMD1A, GRAMD1B, GRAMD1C, GRAMD4, GREB1L, GREM2, GREP1, GRHL3, GRIA2, GRIK4, GRIK5, GRIN1, GRIN2B, GRINA, GRIP1, GRK2, GRK4, GRK5, GRK6, GRM2, GRM4, GRN, GRSF1, GSAP,
GSDMC, GSE1, GSG1L, GSN, GSPT1, GSR, GSTA4, GSTCD, GSTM4, GSTO2, GSTP1, GSTT4, GSTZ1, GSX1, GTF2A1, GTF2E1, GTF2E2, GTF2H2C, GTF2H4, GTF2H5, GTF3C1, GTF3C3, GTF3C4, GTF3C5, GTPBP1,
GUCA1A, GUF1, GUK1, GULP1, GXYLT2, GYG1, GYPC, GYS1, GZF1, H1-0, H1-1, H1-4, H2AC6, H2AX, H2BC26, H2BC3, H2BC5, H2BC9, H3-3A, H3C1, H4C1, H6PD, HACD3, HACE1, HACL1,
HACL2, HADH, HAGH, HAGHL, HAMP, HAP1, HARS1, HARS2, HAS1, HAS2, HAUS2, HBB, HCFC2, HDAC1, HDAC10, HDAC11, HDAC4, HDAC5, HDAC6, HDAC7, HDAC9, HDDC3, HDGF, HDIP1, HDLBP,
HEATR3, HEATR4, HEATR6, HECTD3, HECW2, HEG1, HEMK1, HEPACAM2, HERC2, HERC5, HERC6, HERPUD1, HERPUD2, HES2, HES6, HEXIM1, HEXIM2, HEY1, HEYL, HGD, HGF, HGS, HHAT, HHATL, HHEX,
HIC1, HID1, HIF1A, HIF1AN, HIF3A, HIGD1B, HINT2, HIP1, HIP1R, HIPK2, HIPK3, HIRA, HJURP, HJV, HLA-DMA, HLA-DMB, HLCS, HLF, HLTF, HMBOX1, HMBS, HMCES, HMCN1, HMG20A, HMGA1,
HMGB1, HMGCL, HMGCR, HMGN2, HMGN3, HMGN4, HMGN5, HMGXB3, HMMR, HMOX1, HMSD, HNRNPA0, HNRNPC, HNRNPD, HNRNPH1, HNRNPH3, HNRNPLL, HNRNPM, HNRNPU, HNRNPUL1, HOATZ, HOGA1, HOMER1, HOMER2, HOMER3,
HOMEZ, HOOK2, HOOK3, HOXA1, HOXA11, HOXA2, HOXA3, HOXA6, HOXA7, HOXB2, HOXB3, HOXB4, HOXB5, HP1BP3, HPCAL1, HPCAL4, HPGD, HPN, HPS4, HPSE, HR, HRC, HRCT1, HRH1, HRH3,
HRK, HS3ST3A1, HS3ST3B1, HSD11B2, HSD17B11, HSD17B12, HSD17B4, HSD17B8, HSF2BP, HSP90AA1, HSP90AB1, HSPA12A, HSPA14, HSPA4L, HSPA6, HSPA8, HSPB1, HSPB3, HSPB6, HSPB8, HSPD1, HSPE1, HSPE1-MOB4, HSPH1, HTR3D,
HTR5A, HTRA1, HTT, HUNK, HUS1, HYAL3, HYLS1, HYPK, IBTK, ICA1, ICA1L, ICE2, ICMT, ID1, ID2, IDE, IDH1, IDH2, IDNK, IDO2, IDS, IDUA, IER2, IER3, IFFO1,
IFFO2, IFI16, IFI27L1, IFI35, IFI6, IFIT2, IFITM5, IFNAR2, IFNGR2, IFT122, IFT140, IFT20, IFT25, IFT38, IFT46, IFT54, IFT56, IFT57, IFT70B, IGF1, IGF1R, IGF2BP2, IGF2BP3, IGF2R, IGFBP3,
IGFBP6, IGFLR1, IGHMBP2, IGHV1-46, IGLV1-36, IGLV1-47, IGLV1-51, IGLV11-55, IGLV3-9, IGLV4-69, IGLV7-46, IGSF10, IGSF11, IGSF23, IKBKE, IKZF2, IKZF3, IKZF4, IKZF5, IL11RA, IL12RB2, IL13, IL13RA1, IL17B, IL17D,
IL17RC, IL17REL, IL1R1, IL1RAP, IL21R, IL2RB, IL31RA, IL32, IL33, IL34, IL4R, IL5, IL5RA, IL6R, ILF3, ILK, ILKAP, IMMP1L, IMMP2L, IMMT, IMP3, IMPA1, IMPACT, IMPDH2, INCA1,
INF2, ING1, ING2, ING5, INHA, INHBA, INHBC, INHBE, INKA1, INMT, INMT-MINDY4, INPP1, INPP4B, INPP5A, INPP5B, INPP5D, INPPL1, INSIG1, INSM2, INSR, INSRR, INSYN2A, INSYN2B, INTS1, INTS10,
INTS12, INTS13, INTS14, INTS15, INTS4, INTS6, INTS6L, INTS8, INTS9, INTU, IP6K3, IPO13, IPO5, IPO9, IPPK, IQCE, IQCH, IQCN, IQGAP1, IQGAP2, IQGAP3, IQSEC1, IQSEC2, IQSEC3, IRAG1,
IRAG2, IRAK1, IRAK3, IRF2, IRF2BP2, IRF2BPL, IRF7, IRGQ, IRS1, ISCA1, ISCA2, ISCU, ISG20, ISL1, ISM1, IST1, ITFG1, ITFG2, ITGA11, ITGA3, ITGA5, ITGA7, ITGA9, ITGAE, ITGB1,
ITGB3, ITGB3BP, ITGB4, ITGB5, ITGB7, ITGB8, ITIH4, ITPKA, ITPKB, ITPRID2, ITPRIP, ITPRIPL2, ITSN1, ITSN2, IVNS1ABP, IZUMO4, JADE2, JAG1, JAK1, JAK2, JAKMIP1, JAKMIP2, JAM3, JAML, JAZF1,
JMJD1C, JMJD4, JMY, JPH1, JRK, JSRP1, JUNB, JUND, KALRN, KANK1, KANK2, KANK3, KANSL1, KANSL1L, KASH5, KAT2A, KAT2B, KAT6A, KAT7, KATNB1, KATNIP, KAZALD1, KAZN, KBTBD2, KBTBD3,
KBTBD4, KCNA1, KCNAB2, KCNC4, KCND1, KCNE4, KCNE5, KCNF1, KCNH2, KCNH3, KCNIP1, KCNIP3, KCNJ1, KCNJ2, KCNJ5, KCNJ6, KCNK6, KCNK7, KCNMA1, KCNMB1, KCNN2, KCNN3, KCNQ2, KCNS3, KCNT2,
KCP, KCTD1, KCTD10, KCTD12, KCTD13, KCTD15, KCTD18, KCTD20, KCTD5, KCTD7, KCTD8, KDELR3, KDM2B, KDM3B, KDM4C, KDM5A, KDM6B, KDM7A, KDM8, KDSR, KEAP1, KEL, KGD4, KHDRBS3, KHK,
KHSRP, KIAA0232, KIAA0408, KIAA0586, KIAA0825, KIAA1191, KIAA1217, KIAA1586, KIAA1614, KIAA1671, KIAA1755, KIAA2012, KIAA2013, KICS2, KIF1C, KIF20A, KIF21A, KIF21B, KIF26A, KIF2A, KIF5C, KIFBP, KIFC3, KIRREL2, KIRREL3,
KIZ, KLC1, KLC2, KLC4, KLF10, KLF11, KLF13, KLF2, KLF3, KLF4, KLF5, KLF6, KLHDC2, KLHDC3, KLHDC4, KLHDC8A, KLHDC8B, KLHL2, KLHL21, KLHL22, KLHL27, KLHL28, KLHL29, KLHL31, KLHL32,
KLHL38, KLHL4, KLHL40, KLHL41, KLHL42, KLK2, KLRK1, KMT2A, KMT2C, KMT2D, KMT5B, KMT5C, KNL1, KNSTRN, KPNA6, KPNB1, KRABD2, KREMEN2, KRI1, KRT10, KRT15, KRT7, KRT80, KRTAP1-3, KRTAP10-10,
KRTAP4-3, KRTAP4-8, KRTAP4-9, KRTCAP2, KSR1, KXD1, KY, KYAT1, L3MBTL1, LACTB, LAD1, LAMA2, LAMA3, LAMA4, LAMA5, LAMB1, LAMB3, LAMB4, LAMP2, LANCL1, LANCL2, LAPTM4B, LARGE1, LARGE2, LARP1,
LARP1B, LARP4, LARP4B, LARP6, LARS2, LASP1, LATS1, LATS2, LAX1, LAYN, LBH, LBHD1, LBX1, LBX2, LCE1E, LCN15, LCNL1, LCOR, LCORL, LDAH, LDB1, LDB2, LDB3, LDHA, LDHB,
LDLR, LDLRAD3, LDLRAD4, LDLRAP1, LDOC1, LEF1, LENG8, LEPR, LETMD1, LFNG, LGALS3BP, LGALS8, LGI1, LGR6, LHFPL1, LHFPL6, LHFPL7, LHPP, LHX6, LHX8, LIAS, LIG1, LIG3, LIG4, LIMA1,
LIMCH1, LIMD1, LIMD2, LIME1, LIMK1, LIMK2, LIMS2, LIN52, LIN7A, LIN7B, LINC02898, LINC03042, LIPA, LIPE, LIPG, LIPT2, LITAF, LLGL2, LMCD1, LMNA, LMO2, LMO4, LMO7, LMO7DN, LMOD1,
LMOD3, LNPEP, LNPK, LNX2, LOC114841037, LONP1, LONP2, LOX, LOXL1, LOXL2, LPAR1, LPCAT3, LPCAT4, LPIN1, LPIN2, LPP, LRATD1, LRBA, LRCH1, LRCH3, LRCH4, LRFN4, LRIG1, LRMDA, LRP1,
LRP10, LRP12, LRP1B, LRP3, LRP8, LRPPRC, LRR1, LRRC1, LRRC10B, LRRC14B, LRRC17, LRRC19, LRRC20, LRRC28, LRRC34, LRRC37A3, LRRC40, LRRC43, LRRC47, LRRC4C, LRRC71, LRRC74B, LRRC8B, LRRC8C, LRRC8D,
LRRC9, LRRIQ3, LRRK1, LRRK2, LRRN3, LRRN4CL, LRRTM1, LRRTM2, LRTM1, LRTM2, LSAMP, LSG1, LSM2, LSM3, LSM5, LSM7, LSP1, LSS, LTA4H, LTB4R, LTBP1, LTBP4, LTBR, LTF, LTN1,
LTO1, LURAP1L, LUZP1, LY6E, LY6G6E, LYN, LYPD1, LYPD6, LYPLAL1, LYRM1, LYRM4, LYRM9, LYSET, LYSMD4, LYST, LYZL6, LZIC, LZTFL1, LZTR1, LZTS1, LZTS2, M1AP, MACF1, MACROD1, MAD1L1,
MAD2L1, MAD2L2, MADCAM1, MADD, MAEA, MAF1, MAFA, MAFB, MAFF, MAFK, MAGED1, MAGEH1, MAGI1, MAGI2, MAL, MALT1, MAML1, MAML2, MAML3, MAN1A2, MAN1C1, MAN2A1, MAN2A2, MAN2B2, MAN2C1,
MANBAL, MANEAL, MAP1A, MAP1B, MAP1LC3B, MAP1LC3C, MAP2, MAP2K1, MAP2K3, MAP2K4, MAP2K6, MAP3K11, MAP3K12, MAP3K13, MAP3K14, MAP3K2, MAP3K20, MAP3K4, MAP3K6, MAP3K7CL, MAP4, MAP4K3, MAP6D1, MAP7, MAP7D1,
MAP7D3, MAP9, MAPK10, MAPK14, MAPK15, MAPK1IP1L, MAPK6, MAPK8IP1, MAPK8IP2, MAPK8IP3, MAPKAPK3, MAPRE2, MARCHF2, MARCHF4, MARCHF5, MARCHF6, MARCHF7, MARCHF8, MARCKSL1, MARK2, MARK3, MARK4, MARS1, MARVELD1, MARVELD3,
MAS1, MASP1, MASP2, MAST1, MAST2, MAST3, MAST4, MAT2B, MATCAP1, MATCAP2, MATN2, MATR3, MAX, MAZ, MB, MBD1, MBD3, MBLAC2, MBNL1, MBNL2, MBNL3, MBP, MBTPS1, MBTPS2, MC4R,
MCAT, MCC, MCCC1, MCCC2, MCF2L, MCF2L2, MCHR1, MCL1, MCM10, MCM3, MCM3AP, MCM4, MCM9, MCMBP, MCPH1, MCRIP2, MCTS1, MCU, MDC1, MDFIC, MDGA1, MDH1B, MDM2, MDP1, MDS2,
ME1, ME3, MEA1, MEAK7, MECP2, MECR, MED13, MED14, MED15, MED16, MED18, MED21, MED23, MED24, MED26, MED30, MED4, MED9, MEF2A, MEF2B, MEF2C, MEF2D, MEFV, MEGF10, MEGF8,
MEIOC, MEIS1, MEIS2, MELTF, MEMO1, MESD, MET, METAP2, METRN, METRNL, METTL15, METTL16, METTL24, METTL26, METTL5, METTL8, METTL9, MEX3D, MFAP2, MFAP3, MFAP3L, MFAP4, MFGE8, MFN1, MFNG,
MFSD11, MFSD12, MFSD2A, MGAM, MGAT1, MGAT2, MGAT4B, MGAT5B, MGLL, MGP, MGRN1, MIA2, MIB1, MICAL1, MICAL2, MICALL1, MICB, MICOS10, MICOS10-NBL1, MICOS13, MID1, MIDEAS, MIDN, MIEF1, MIGA1,
MIMS2, MINDY1, MINDY2, MINPP1, MIPEP, MIS18BP1, MISFA, MITD1, MIX23, MKKS, MKLN1, MKNK1, MKRN1, MKRN2, MKS1, MLEC, MLF1, MLF2, MLH3, MLIP, MLKL, MLLT10, MLLT3, MLLT6, MLPH
